# smn complex

Organism: Homo sapiens
Source: Harmonizome dataset COMPARTMENTS Curated Protein Localization Evidence Scores
Set type: cellular component
Association: protein-cellular component associations by integrating evidence from manual literature curation
Measurement: association by literature curation

A protein complex that contains the survival motor neuron (SMN) protein and at least eight additional integral components, including the Gemin2-8 and Unrip proteins; the complex is found in the cytoplasm and in nuclear Gems, and is involved in spliceosomal snRNP assembly in the cytoplasm and in pre-mRNA splicing in the nucleus. (Gene Ontology, GO_0032797)

Genes (10):
- STRAP (serine/threonine kinase receptor associated protein)
- SMN1 (survival of motor neuron 1, telomeric)
- SMN2 (survival of motor neuron 2, centromeric)
- DDX20 (DEAD-box helicase 20)
- GEMIN5 (gem nuclear organelle associated protein 5)
- GEMIN4 (gem nuclear organelle associated protein 4)
- GEMIN6 (gem nuclear organelle associated protein 6)
- GEMIN8 (gem nuclear organelle associated protein 8)
- GEMIN7 (gem nuclear organelle associated protein 7)
- ZPR1 (ZPR1 zinc finger)
